Transcription factor: BHLHA9 (basic helix-loop-helix family member a9)
Species: Homo sapiens
Database: ChEA3 tissue library, ovary
Content: genes co-expressed with the factor in samples of this tissue

Co-expressed genes (300):
TGFBR3L, IRX1P1, RP11-350O14.18, RP11-192H23.4, SLC38A9, AMH, HES4, BHLHE23, SAPCD2P4, C11orf86, ADAT3, C15orf40, PRR23A, NKX2-5, CTD-2139B15.1, CYP46A4P, LRRC26, RP1-215K18.4, ZNRF4, CITED4, SLC22A14, RP11-498M14.2, PRSS57, SNAI1P1, RP11-403B2.3,
CTC-280C13.1, PGM5P4, EVX1, PCSK1N, ELK1P1, SNRPCP18, RP11-404P21.9, OR2AI1P, RP5-965K10.3, RP11-690C23.4, ZFP57, GRAMD4P5, PPDPFL, RP11-723C11.2, LSM7, RP11-368M16.10, RP11-616M22.9, TIMM13, RP11-184C23.4, ATP5F1D, GPX4, RP11-366M4.19, RP5-862K6.4, IRGC, ABHD17AP8,
HAGHL, PDF, COMTD1, C1orf122, PITX3, SAC3D1, ZCCHC13, RP11-411G2.1, CCDC85B, AC245015.1, BAG1, SYCE1L, PRR22, NANOS2, SF3A2, TLX3, RP11-347H15.6, KRTAP23-1, MBD3, GAL, SCAND1, WNT6, PPP1R35, MTND5P34, UBALD1,
ABHD17A, RP11-348M3.2, FAM229A, TOMM22P3, AC004556.1, RP11-358N4.3, GALR2, TMEM238, HR, PAXX, BCAR1P2, RP1-43O17.2, FSTL3, CTU1, BCAR1P1, MMP17, RP11-564C4.4, AC006548.26, ANTKMT, UQCR11, NDUFA12P1, MZT2B, TPGS1, MYCLP1, RTP2,
RP11-56P9.6, DNLZ, GFRA4, PRDM12, RP11-805L22.1, OTP, RPL29P32, LORICRIN, OR51A1P, TENT5B, RP4-655L22.4, TMEM114, ENDOG, C11orf91, CD320, RP11-195F19.5, RPP25, MEX3D, LINC01556, RP11-573D15.1, TSR3, GPR6, NICOL1, FLYWCH2, NPDC1,
TMEM89, MCRIP2, NDUFS6, RP11-31K23.1, CFD, RP11-348M3.6, CISD3, SALL4P6, SEMA3B, PGP, CTD-2526L21.3, AC008694.3, DOHH, RP11-432M24.4, RP11-577H5.1, LAGE3, RP11-12D5.4, RP11-1137G4.4, RP11-457D20.1, TRIM47, FOXF2, SIRT6, FOXC2, PODXL2, RP11-104C4.2,
CEND1P1, FAM174C, AF003529.2, POLR2E, RP11-223J15.2, LOC440461, RP11-274B21.3, RP11-684B2.5, RP11-395N6.4, DYNC2I2, RP11-434H6.2, METRN, NT5C, SMOX, RP11-2C24.5, RP11-63K6.5, ZNHIT2, RP11-46D6.5, ABCD1P3, ASPHD1, PRTN3, RP4-756H11.4, CDA, HPDL, AC254788.1,
CHRNA9, MYDGF, RPS15, PRR35, PHLDA2, PPAN, TMEM160, FDX2, PLEKHJ1, RPUSD3, AC021021.1, TSPO, ZFPM1, DPP7, UCN, HCRT, METTL21A, UFSP1, RP3-426I6.2, CTC-499B15.1, BARHL1, RP4-738P15.4, AURKAIP1, GAMT, KRTAP10-12,
LRRC30, CCN5, HCG4P8, CIB1, FUT6, STUM, F8A3, FAM47C, RAET1G, SCT, YWHAZP8, DOT1L, ZNF646P1, HCN2, RILP, SDR16C5, BBS5, MCAT, RP11-467N20.7, ABCD1P5, IFNL4P1, ANKRD13B, PKMYT1, INAFM1, SLX1A,
SAP30, BSG, MNX1, LRFN4, RPL23AP1, STUB1, RPS19BP1, FAM156B, CFAP119, TRIR, KRTAP4-2, CLPP, RASD2, PIN1, GAS2L1, KRT10, B3GAT3, ALPI, E2F4P1, AC005559.3, SSNA1, DUX4L16, PEX39, MZT2A, BBLN,
RNF126, NAA80, RPL7AP69, ADORA2B, SMIM45, CPLX1, TUSC1, RP1-228P16.1, ABITRAMP1, MICOS13, CAMK2N2, AC144838.3, FBLN1, SLC39A3, RPL37P25, RP11-321E2.10, CTAGE13P, MRPL4, ITPKA, CBARP, KRT8P42, CTD-2526L21.2, TLE6, RAC3, EIF3KP2,
DUX4L45, SNRNP25, TAF6L, GPATCH11P1, SPDYC, RPL36P19, EIF4EBP2P2, HTRA2, PNPLA2, BIRC7, ATAD3A, CRIPTOP4, ZACNP1, PHYHIP, PCOLCE, HAPLN2, PUSL1, HMG20B, DUX4L18, RP11-167H9.1, LMO1, RP11-1223D19.5, RP1-225L15.1, MACROD1, STRA13
